KCNV2 (Homo sapiens): relations recorded in MSigDB transcription factor motif sets

KCNV2 has its expression controlled by CBFA2T2; CBFA2T3; HOXA9; MEIS1; RUNX2; SPZ1.